Organism: Homo sapiens
Source: miEAA, GO Annotations indirect mature

microRNAs (106):
- hsa-miR-372-3p
- hsa-miR-4254
- hsa-miR-1265
- hsa-miR-106b-5p
- hsa-miR-651-3p
- hsa-miR-4736
- hsa-miR-2115-5p
- hsa-miR-4538
- hsa-miR-6729-5p
- hsa-miR-6893-5p
- hsa-miR-30b-5p
- hsa-miR-940
- hsa-miR-30d-5p
- hsa-miR-519b-3p
- hsa-miR-4723-3p
- hsa-miR-4522
- hsa-miR-7111-3p
- hsa-miR-302c-3p
- hsa-miR-7977
- hsa-miR-6808-5p
- hsa-miR-635
- hsa-miR-3166
- hsa-miR-302b-3p
- hsa-miR-7150
- hsa-miR-1207-5p
- hsa-miR-1321
- hsa-miR-2392
- hsa-miR-6130
- hsa-miR-519d-3p
- hsa-miR-3664-5p
- hsa-miR-504-3p
- hsa-miR-6730-5p
- hsa-miR-520b-3p
- hsa-miR-342-3p
- hsa-miR-3183
- hsa-miR-20b-5p
- hsa-miR-4735-3p
- hsa-miR-1258
- hsa-miR-1273h-3p
- hsa-miR-30a-5p
- hsa-miR-3120-5p
- hsa-miR-6133
- hsa-miR-3714
- hsa-miR-484
- hsa-miR-520a-3p
- hsa-miR-7162-5p
- hsa-miR-6888-3p
- hsa-miR-373-3p
- hsa-miR-2467-3p
- hsa-miR-4722-5p
- hsa-miR-519c-3p
- hsa-miR-30c-5p
- hsa-miR-93-5p
- hsa-miR-4763-3p
- hsa-miR-18b-5p
- hsa-miR-636
- hsa-miR-520c-3p
- hsa-miR-30e-5p
- hsa-miR-4510
- hsa-miR-520e-3p
- hsa-miR-506-3p
- hsa-miR-18a-5p
- hsa-miR-6769b-3p
- hsa-miR-4280
- hsa-miR-5690
- hsa-miR-142-3p
- hsa-miR-3678-3p
- hsa-miR-519a-3p
- hsa-miR-218-5p
- hsa-miR-302a-3p
- hsa-miR-5589-3p
- hsa-miR-6510-3p
- hsa-miR-122b-5p
- hsa-miR-17-5p
- hsa-miR-34b-3p
- hsa-miR-6127
- hsa-miR-520d-3p
- hsa-miR-4649-5p
- hsa-miR-516b-3p
- hsa-miR-1228-5p
- hsa-miR-651-5p
- hsa-miR-8485
- hsa-miR-6774-5p
- hsa-miR-603
- hsa-miR-4737
- hsa-miR-1827
- hsa-miR-122-5p
- hsa-miR-3910
- hsa-miR-6720-3p
- hsa-miR-124-3p
- hsa-miR-513a-5p
- hsa-miR-516a-3p
- hsa-miR-4453
- hsa-miR-4649-3p
- hsa-miR-4756-5p
- hsa-miR-302e
- hsa-miR-4279
- hsa-miR-4771
- hsa-miR-6129
- hsa-miR-20a-5p
- hsa-miR-655-5p
- hsa-miR-665
- hsa-miR-4739
- hsa-miR-381-5p
- hsa-miR-629-3p
- hsa-miR-302d-3p

microRNA set: interleukin-22 receptor activity (GO:0042018)
